# viral mRNA export from host cell nucleus (GO:0046784)

Organism: Homo sapiens
Source: miEAA, GO Annotations indirect mature

microRNAs (138):
- hsa-let-7b-5p
- hsa-let-7f-5p
- hsa-miR-1180-3p
- hsa-miR-1227-3p
- hsa-miR-122b-5p
- hsa-miR-1237-5p
- hsa-miR-124-3p
- hsa-miR-1266-3p
- hsa-miR-142-3p
- hsa-miR-1468-3p
- hsa-miR-149-5p
- hsa-miR-155-5p
- hsa-miR-181b-5p
- hsa-miR-183-5p
- hsa-miR-185-3p
- hsa-miR-186-5p
- hsa-miR-1972
- hsa-miR-199a-3p
- hsa-miR-199b-3p
- hsa-miR-21-5p
- hsa-miR-2115-3p
- hsa-miR-218-5p
- hsa-miR-26b-5p
- hsa-miR-27a-3p
- hsa-miR-27b-3p
- hsa-miR-30a-3p
- hsa-miR-3116
- hsa-miR-3129-5p
- hsa-miR-3140-3p
- hsa-miR-3156-3p
- hsa-miR-3186-3p
- hsa-miR-323a-5p
- hsa-miR-342-5p
- hsa-miR-34a-5p
- hsa-miR-3606-5p
- hsa-miR-3617-5p
- hsa-miR-3652
- hsa-miR-3660
- hsa-miR-3690
- hsa-miR-4252
- hsa-miR-4256
- hsa-miR-4301
- hsa-miR-4426
- hsa-miR-4430
- hsa-miR-4433a-3p
- hsa-miR-4433b-3p
- hsa-miR-4447
- hsa-miR-4472
- hsa-miR-4488
- hsa-miR-4505
- hsa-miR-4526
- hsa-miR-4638-3p
- hsa-miR-4647
- hsa-miR-4650-5p
- hsa-miR-4651
- hsa-miR-4662b
- hsa-miR-4664-5p
- hsa-miR-4666a-5p
- hsa-miR-4668-5p
- hsa-miR-4675
- hsa-miR-4697-5p
- hsa-miR-4740-3p
- hsa-miR-4741
- hsa-miR-4768-3p
- hsa-miR-4786-3p
- hsa-miR-4793-3p
- hsa-miR-4803
- hsa-miR-486-3p
- hsa-miR-505-3p
- hsa-miR-508-5p
- hsa-miR-5089-5p
- hsa-miR-510-5p
- hsa-miR-517a-3p
- hsa-miR-517b-3p
- hsa-miR-517c-3p
- hsa-miR-532-3p
- hsa-miR-548ac
- hsa-miR-548aj-5p
- hsa-miR-548aw
- hsa-miR-548bb-3p
- hsa-miR-548d-3p
- hsa-miR-548f-5p
- hsa-miR-548g-5p
- hsa-miR-548h-3p
- hsa-miR-548x-5p
- hsa-miR-548z
- hsa-miR-5680
- hsa-miR-5787
- hsa-miR-605-5p
- hsa-miR-6079
- hsa-miR-608
- hsa-miR-615-3p
- hsa-miR-619-5p
- hsa-miR-641
- hsa-miR-6501-3p
- hsa-miR-6504-3p
- hsa-miR-6506-5p
- hsa-miR-6512-3p
- hsa-miR-671-5p
- hsa-miR-6719-3p
- hsa-miR-6720-5p
- hsa-miR-6730-3p
- hsa-miR-6737-5p
- hsa-miR-6747-5p
- hsa-miR-6751-5p
- hsa-miR-6752-5p
- hsa-miR-6756-5p
- hsa-miR-6766-5p
- hsa-miR-6778-3p
- hsa-miR-6782-5p
- hsa-miR-6798-5p
- hsa-miR-6803-5p
- hsa-miR-6807-5p
- hsa-miR-6812-5p
- hsa-miR-6819-5p
- hsa-miR-6828-5p
- hsa-miR-6831-3p
- hsa-miR-6835-5p
- hsa-miR-6842-3p
- hsa-miR-6842-5p
- hsa-miR-6846-5p
- hsa-miR-6848-5p
- hsa-miR-6849-3p
- hsa-miR-6863
- hsa-miR-6890-5p
- hsa-miR-7-1-3p
- hsa-miR-7-2-3p
- hsa-miR-7106-3p
- hsa-miR-7110-5p
- hsa-miR-7151-3p
- hsa-miR-766-3p
- hsa-miR-7703
- hsa-miR-876-3p
- hsa-miR-877-3p
- hsa-miR-921
- hsa-miR-92a-2-5p
- hsa-miR-93-5p
- hsa-miR-98-5p
